mitotic spindle astral microtubule
Aspergillus nidulans FGSC A4, Gene Ontology annotations

Any of the mitotic spindle microtubules that radiate in all directions from the spindle poles and are thought to contribute to the forces that separate the poles and position them in relation to the rest of the cell.

Identifier: GO:0061673
Parent terms: is a astral microtubule; part of mitotic spindle
Aspect: cellular component
Evidence codes: IBA biological aspect of ancestor

Genes annotated directly (1):
- kipB (kinesin family protein kipB): is active in, IBA
